Organism: Homo sapiens
Source: Harmonizome dataset Reactome Pathways 2024
Set type: pathway
Association: protein-pathway associations from curated pathways
Measurement: association by literature curation

Genes (12):
ATF4, DDIT3, NFYB, XBP1, CALR, HSP90B1, HSPA5, ATF6, NFYA, NFYC, MBTPS1, MBTPS2

Gene set: ATF6 (ATF6-alpha) activates chaperones
Link: https://reactome.org/PathwayBrowser/#/R-HSA-381033
